Hematuria
Homo sapiens, Human Phenotype Ontology gene annotations

The presence of blood in the urine. Hematuria may be gross hematuria (visible to the naked eye) or microscopic hematuria (detected by dipstick or microscopic examination of the urine).

Identifier: HP:0000790
Synonyms: Blood in urine
Parent terms: is a Abnormal renal physiology; is a Abnormal urine cytology
Child terms with annotated genes: Microscopic hematuria (37); Macroscopic hematuria (24)

Genes with this phenotype in their diseases (163):
- ACP5: Spondyloenchondrodysplasia (ORPHA:1855, occasional)
- AGGF1: Capillary-lymphatic-venous malformation with segmental distribution (ORPHA:90308, occasional)
- AGXT: primary hyperoxaluria type 1 (OMIM:259900); Primary hyperoxaluria type 1 (ORPHA:93598, frequent)
- ALG5 (ALG5 dolichyl-phosphate beta-glucosyltransferase): Autosomal dominant polycystic kidney disease (ORPHA:730, frequent)
- ALG9: Autosomal dominant polycystic kidney disease (ORPHA:730, frequent)
- APRT: adenine phosphoribosyltransferase deficiency (OMIM:614723, 2/2)
- BANK1 (B cell scaffold protein with ankyrin repeats 1): Systemic lupus erythematosus (ORPHA:536, frequent)
- BCOR: Acute promyelocytic leukemia (ORPHA:520, very rare)
- BICC1 (BicC family RNA binding protein 1): Autosomal dominant polycystic kidney disease (ORPHA:730, frequent)
- BLK: Systemic lupus erythematosus (ORPHA:536, frequent)
- BNC2: Posterior urethral valve (ORPHA:93110, occasional)
- C3: atypical hemolytic-uremic syndrome with C3 anomaly (OMIM:612925)
- C4A: Systemic lupus erythematosus (ORPHA:536, frequent)
- C4B: Systemic lupus erythematosus (ORPHA:536, frequent)
- CD109: Fetal and neonatal alloimmune thrombocytopenia (ORPHA:853, occasional)
- CD2AP: focal segmental glomerulosclerosis 3, susceptibility to (OMIM:607832)
- CD46: atypical hemolytic-uremic syndrome with MCP/CD46 anomaly (OMIM:612922)
- CFB: atypical hemolytic-uremic syndrome with B factor anomaly (OMIM:612924)
- CFH: complement factor H deficiency (OMIM:609814)
- CFI: atypical hemolytic-uremic syndrome with I factor anomaly (OMIM:612923)
- CLDN16: renal hypomagnesemia 3 (OMIM:248250)
- CLDN19: Primary hypomagnesemia with hypercalciuria and nephrocalcinosis with severe ocular involvement (ORPHA:2196, frequent)
- CLEC7A: Chronic mucocutaneous candidiasis (ORPHA:1334, occasional)
- COL4A1: HANAC syndrome (ORPHA:73229, occasional); autosomal dominant familial hematuria-retinal arteriolar tortuosity-contractures syndrome (OMIM:611773, 7/14)
- COL4A3: Autosomal recessive Alport syndrome (ORPHA:88919, very frequent); Autosomal dominant Alport syndrome (ORPHA:88918, very frequent); autosomal dominant Alport syndrome (OMIM:104200)
- COL4A4: Autosomal recessive Alport syndrome (ORPHA:88919, very frequent); Autosomal dominant Alport syndrome (ORPHA:88918, very frequent); hematuria, benign familial, 1 (OMIM:141200); 1 more
- COL4A5 (collagen type IV alpha 5 chain): X-linked Alport syndrome-diffuse leiomyomatosis (ORPHA:1018, frequent)
- COL4A6: X-linked Alport syndrome-diffuse leiomyomatosis (ORPHA:1018, frequent)
- CR2: Systemic lupus erythematosus (ORPHA:536, frequent)
- CTLA4 (cytotoxic T-lymphocyte associated protein 4): Systemic lupus erythematosus (ORPHA:536, frequent); Granulomatosis with polyangiitis (ORPHA:900, very frequent)
- CTNS: nephropathic cystinosis (OMIM:219800, 2/2)
- DGKE: Immunoglobulin-mediated membranoproliferative glomerulonephritis (ORPHA:329903, frequent)
- DLST: Hereditary pheochromocytoma-paraganglioma (ORPHA:29072, occasional)
- DNAJB11: Autosomal dominant polycystic kidney disease (ORPHA:730, frequent)
- DNASE1: Systemic lupus erythematosus (ORPHA:536, frequent)
- DNASE1L3: Hypocomplementemic urticarial vasculitis (ORPHA:36412, frequent)
- DNMT3A: Sporadic pheochromocytoma/secreting paraganglioma (ORPHA:276621, occasional)
- DPH1: developmental delay with short stature, dysmorphic facial features, and sparse hair 1 (OMIM:616901, 1/8)
- EPAS1: Sporadic pheochromocytoma/secreting paraganglioma (ORPHA:276621, occasional)
- ETS1: Systemic lupus erythematosus (ORPHA:536, frequent)
- F10: Congenital factor X deficiency (ORPHA:328, occasional)
- F5: Congenital factor V deficiency (ORPHA:326, occasional)
- F8: Moderate hemophilia A (ORPHA:169805, occasional)
- F9: hemophilia B (OMIM:306900, 2/31)
- FAN1: karyomegalic interstitial nephritis (OMIM:614817, 1/9)
- FCGR2B: Systemic lupus erythematosus (ORPHA:536, frequent)
- FCGR2C (Fc gamma receptor IIc (gene/pseudogene)): Immune thrombocytopenia (ORPHA:3002, occasional)
- FCGR3B (Fc gamma receptor IIIb): Systemic lupus erythematosus (ORPHA:536, frequent)
- FGA: familial visceral amyloidosis (OMIM:105200)
- FH: Hereditary pheochromocytoma-paraganglioma (ORPHA:29072, occasional)
- FIP1L1: Acute promyelocytic leukemia (ORPHA:520, very rare)
- GANAB: Autosomal dominant polycystic kidney disease (ORPHA:730, frequent)
- GATA3: hypoparathyroidism-deafness-renal disease syndrome (OMIM:146255)
- GBA1: Gaucher disease type 3 (ORPHA:77261, occasional); Gaucher disease type 1 (ORPHA:77259, occasional)
- GLA: Fabry disease (ORPHA:324, very frequent)
- GP1BA: Fetal and neonatal alloimmune thrombocytopenia (ORPHA:853, occasional)
- GP1BB: Fetal and neonatal alloimmune thrombocytopenia (ORPHA:853, occasional)
- GRHPR: primary hyperoxaluria type 2 (OMIM:260000)
- HBB: sickle cell disease (OMIM:603903)
- HLA-B: Giant cell arteritis (ORPHA:397, occasional)
- HLA-DPA1: Granulomatosis with polyangiitis (ORPHA:900, very frequent)
- HLA-DPB1: Granulomatosis with polyangiitis (ORPHA:900, very frequent)
- HLA-DRB1: Giant cell arteritis (ORPHA:397, occasional); Systemic lupus erythematosus (ORPHA:536, frequent)
- HMOX1: heme oxygenase 1 deficiency (OMIM:614034, 2/2)
- HNF1B: Medullary sponge kidney (ORPHA:1309, frequent)
- HOGA1: Primary hyperoxaluria type 3 (ORPHA:93600, very frequent)
- HPRT1: Lesch-Nyhan syndrome (ORPHA:510, frequent)
- IFT140: Autosomal dominant polycystic kidney disease (ORPHA:730, frequent); Cranioectodermal dysplasia 5 (OMIM:621180, 2/2)
- IGHG1: Systemic lupus erythematosus (ORPHA:536, frequent)
- IL10: Systemic lupus erythematosus (ORPHA:536, frequent)
- IL17F: Chronic mucocutaneous candidiasis (ORPHA:1334, occasional)
- IL17RA: Chronic mucocutaneous candidiasis (ORPHA:1334, occasional)
- IL17RC: Chronic mucocutaneous candidiasis (ORPHA:1334, occasional)
- IRAK1: Pediatric systemic lupus erythematosus (ORPHA:93552, frequent); Systemic lupus erythematosus (ORPHA:536, frequent)
- IRF2BP2: Acute promyelocytic leukemia (ORPHA:520, very rare)
- IRF5: Systemic lupus erythematosus (ORPHA:536, frequent)
- ITGA2: Fetal and neonatal alloimmune thrombocytopenia (ORPHA:853, occasional)
- ITGA2B: Fetal and neonatal alloimmune thrombocytopenia (ORPHA:853, occasional)
- ITGA6: Junctional epidermolysis bullosa with pyloric atresia (ORPHA:79403, frequent)
- ITGAM: Systemic lupus erythematosus (ORPHA:536, frequent)
- ITGB3: Fetal and neonatal alloimmune thrombocytopenia (ORPHA:853, occasional)
- ITGB4: Junctional epidermolysis bullosa with pyloric atresia (ORPHA:79403, frequent)
- JAZF1: Systemic lupus erythematosus (ORPHA:536, frequent)
- KANK2 (KN motif and ankyrin repeat domains 2): nephrotic syndrome 16 (OMIM:617783, 1/3)
- KIAA0319L (KIAA0319 like): Systemic lupus erythematosus (ORPHA:536, frequent)
- KIF1B: Hereditary pheochromocytoma-paraganglioma (ORPHA:29072, occasional)
- LAMB2: LAMB2-related infantile-onset nephrotic syndrome (OMIM:614199, 1/1)
- LARS2: hydrops-lactic acidosis-sideroblastic anemia-multisystemic failure syndrome (OMIM:617021, 1/1)
- LMAN1: Combined deficiency of factor V and factor VIII (ORPHA:35909, occasional)
- LMNB2: lipodystrophy, partial, acquired, susceptibility to (OMIM:608709)
- LMX1B: Nail-patella syndrome (ORPHA:2614, occasional); nail-patella syndrome (OMIM:161200)
- MAX: Hereditary pheochromocytoma-paraganglioma (ORPHA:29072, occasional)
- MCCC1: 3-methylcrotonyl-CoA carboxylase 1 deficiency (OMIM:210200, 1/1)
- MCFD2: Combined deficiency of factor V and factor VIII (ORPHA:35909, occasional)
- MDH2: Hereditary pheochromocytoma-paraganglioma (ORPHA:29072, occasional)
- MECP2: Systemic lupus erythematosus (ORPHA:536, frequent)
- MMACHC: methylmalonic aciduria and homocystinuria type cblC (OMIM:277400)
- MYO1E: focal segmental glomerulosclerosis 6 (OMIM:614131, 2/2)
- NABP1: Acute promyelocytic leukemia (ORPHA:520, very rare)
- NEK8: Autosomal dominant polycystic kidney disease (ORPHA:730, frequent)
- NF1 (neurofibromin 1): Hereditary pheochromocytoma-paraganglioma (ORPHA:29072, occasional)
- NOTCH2 (notch receptor 2): Alagille syndrome due to a NOTCH2 point mutation (OMIM:610205)
- NPM1: Acute promyelocytic leukemia (ORPHA:520, very rare)
- NUMA1 (nuclear mitotic apparatus protein 1): Acute promyelocytic leukemia (ORPHA:520, very rare)
- NUP133: Galloway-Mowat syndrome 8 (OMIM:618349)
- NUP93: nephrotic syndrome, type 12 (OMIM:616892)
- OCRL: Oculocerebrorenal syndrome of Lowe (ORPHA:534, occasional)
- P4HA2: Giant cell arteritis (ORPHA:397, occasional)
- PAX2: renal coloboma syndrome (OMIM:120330, 2/4)
- PDCD1: Systemic lupus erythematosus (ORPHA:536, frequent)
- PFKM: glycogen storage disease VII (OMIM:232800, 1/3)
- PIK3CA: Capillary-lymphatic-venous malformation with segmental distribution (ORPHA:90308, occasional)
- PKD1: Autosomal dominant polycystic kidney disease (ORPHA:730, frequent)
- PKD2: Autosomal dominant polycystic kidney disease (ORPHA:730, frequent)
- PLD4 (phospholipase D family member 4): Systemic Lupus Erythematosus 18 (OMIM:621369, 5/5)
- PML: Acute promyelocytic leukemia (ORPHA:520, very rare)
- PRDX1: methylmalonic aciduria and homocystinuria type cblC (OMIM:277400)
- PRKAR1A: Acute promyelocytic leukemia (ORPHA:520, very rare)
- PRTN3: Granulomatosis with polyangiitis (ORPHA:900, very frequent)
- PTPN22: Giant cell arteritis (ORPHA:397, occasional); Systemic lupus erythematosus (ORPHA:536, frequent); Granulomatosis with polyangiitis (ORPHA:900, very frequent)
- PXK: Systemic lupus erythematosus (ORPHA:536, frequent)
- RARA: Acute promyelocytic leukemia (ORPHA:520, very rare)
- RET: Sporadic pheochromocytoma/secreting paraganglioma (ORPHA:276621, occasional); Hereditary pheochromocytoma-paraganglioma (ORPHA:29072, occasional)
- SAT1: Pediatric systemic lupus erythematosus (ORPHA:93552, frequent)
- SCARB2: Gaucher disease type 1 (ORPHA:77259, occasional)
- SDHA: Hereditary pheochromocytoma-paraganglioma (ORPHA:29072, occasional)
- SDHAF2: Hereditary pheochromocytoma-paraganglioma (ORPHA:29072, occasional)
- SDHB: Sporadic pheochromocytoma/secreting paraganglioma (ORPHA:276621, occasional); Hereditary pheochromocytoma-paraganglioma (ORPHA:29072, occasional)
- SDHC: Hereditary pheochromocytoma-paraganglioma (ORPHA:29072, occasional)
- SDHD: Sporadic pheochromocytoma/secreting paraganglioma (ORPHA:276621, occasional); Hereditary pheochromocytoma-paraganglioma (ORPHA:29072, occasional)
- SERPINF2: Congenital alpha2-antiplasmin deficiency (ORPHA:79, frequent)
- SLC22A12 (solute carrier family 22 member 12): Hereditary renal hypouricemia (ORPHA:94088, occasional)
- SLC25A11: Hereditary pheochromocytoma-paraganglioma (ORPHA:29072, occasional)
- SLC2A9: Hereditary renal hypouricemia (ORPHA:94088, occasional)
- SLC34A2: Pulmonary alveolar microlithiasis (ORPHA:60025, very rare)
- SLC37A4: glycogen storage disease Ib (OMIM:232240)
- SLC5A1: Glucose-galactose malabsorption (ORPHA:35710, very rare)
- SLC7A7: Lysinuric protein intolerance (ORPHA:470, frequent)
- SPP1: Pediatric systemic lupus erythematosus (ORPHA:93552, frequent); Systemic lupus erythematosus (ORPHA:536, frequent)
- SPRY2: IgA nephropathy, susceptibility to, 3 (OMIM:616818, 5/8)
- SPTBN1: developmental delay, impaired speech, and behavioral abnormalities (OMIM:619475, 1/29)
- SREBF1: hereditary mucoepithelial dysplasia (OMIM:158310, occasional)
- STAT3: Acute promyelocytic leukemia (ORPHA:520, very rare)
- STAT4: Pediatric systemic lupus erythematosus (ORPHA:93552, frequent); Systemic lupus erythematosus (ORPHA:536, frequent)
- STAT5B (signal transducer and activator of transcription 5B): Acute promyelocytic leukemia (ORPHA:520, very rare)
- STIM1: Stormorken syndrome (OMIM:185070, 2/6)
- TBL1XR1: Acute promyelocytic leukemia (ORPHA:520, very rare)
- THBD: atypical hemolytic-uremic syndrome with thrombomodulin anomaly (OMIM:612926)
- TLR7 (toll like receptor 7): Systemic lupus erythematosus (ORPHA:536, frequent)
- TMEM127: Hereditary pheochromocytoma-paraganglioma (ORPHA:29072, occasional)
- TNFAIP3: Systemic lupus erythematosus (ORPHA:536, frequent)
- TNFSF4: Systemic lupus erythematosus (ORPHA:536, frequent)
- TNIP1: Systemic lupus erythematosus (ORPHA:536, frequent)
- TRAF3IP2: Chronic mucocutaneous candidiasis (ORPHA:1334, occasional)
- TREX1: Systemic lupus erythematosus (ORPHA:536, frequent); retinal vasculopathy with cerebral leukoencephalopathy and systemic manifestations (OMIM:192315)
- TSC1 (TSC complex subunit 1): Lymphangioleiomyomatosis (ORPHA:538, frequent)
- TSC2: Lymphangioleiomyomatosis (ORPHA:538, frequent)
- UBE2L3: Systemic lupus erythematosus (ORPHA:536, frequent)
- UMOD: familial juvenile hyperuricemic nephropathy type 1 (OMIM:162000, 5/32)
- UMPS: orotic aciduria (OMIM:258900)
- VHL: Sporadic pheochromocytoma/secreting paraganglioma (ORPHA:276621, occasional); Hereditary pheochromocytoma-paraganglioma (ORPHA:29072, occasional)
- YAP1: Uveal coloboma-cleft lip and palate-intellectual disability (ORPHA:1473, frequent); coloboma, ocular, with or without hearing impairment, cleft lip/palate, and/or impaired intellectual development (OMIM:120433, 4/7)
- ZBTB16: Acute promyelocytic leukemia (ORPHA:520, very rare)

Genes in whose patients this phenotype was looked for and not seen (4):
- SEC61A1 (SEC61 translocon subunit alpha 1): hyperuricemic nephropathy, familial juvenile type 4 (OMIM:617056, 0/2)
- PPFIA3 (PPFI scaffold protein A3): PPFIA3-related neurodevelopmental disorder (OMIM:621122, 0/6)
- APOA4 (apolipoprotein A4): autosomal dominant tubulointerstitial kidney disease 6 (OMIM:621106, 0/8)
- NPHP3 (nephrocystin 3): nephronophthisis 3 (OMIM:604387, 0/16)

Further genes annotated to more specific terms (31):
PBX1 CLCN5 TRIM28 CUBN INF2 SMARCAL1 CTR9 REST APOA1 PRODH2 FN1 CD81 WT1 COL6A1 AMMECR1 TRIP13 KCNE5 CFHR5 BRCA2 LPIN2 DIS3L2 NOS1AP GPC3 H19 GP9
F2 ACSL4 NUP85 OAS2 POU6F2 ADAMTS13
